# Igf2bp3

Organism: Mus musculus
Source: miEAA, miRTarBase mature

microRNAs (3):
mmu-miR-2136, mmu-miR-590-3p, mmu-miR-320-3p
